# proline:proton symporter activity

Organism: Escherichia coli K-12
Source: Gene Ontology annotations
Aspect: molecular function
Evidence codes: IDA direct assay

Enables the transfer of a solute or solutes from one side of a membrane to the other according to the reaction: proline(out) + H+(out) = proline(in) + H+(in).

Genes annotated directly (1):
- proP (osmolyte:H(+) symporter ProP): enables, IDA PMID:10026245; IDA PMID:10446288

Identifier: GO:0005297
Parent terms: is a amino acid:proton symporter activity; is a carboxylic acid transmembrane transporter activity
